Organism: Homo sapiens
Source: HGNC gene groups

Members (4):
EPB41L1, EPB41L3, EPB41L2, EPB41

Gene group: Erythrocyte membrane protein band 4.1 (EPB41)
References: PMID:23747363.
Identifier: HGNC group 951
